Organism: Mus musculus
Source: MSigDB 2026.2.Mm, Mammalian Phenotype Ontology

Members (7):
- Clcnkb (chloride channel, voltage-sensitive Kb)
- Invs (inversin)
- Mitf (melanogenesis associated transcription factor)
- Mks1 (MKS transition zone complex subunit 1)
- Pou3f3 (POU domain, class 3, transcription factor 3)
- Umod (uromodulin)
- Vegfa (vascular endothelial growth factor A)

Gene list: MP_ABNORMAL_LOOP_OF_HENLE_MORPHOLOGY
any structural anomaly of the section of the renal tubule in the kidney medulla with a hairpin bend; consists of a descending limb and an ascending limb, and is situated between the proximal convoluted tubule to the distal convoluted tubule; it functions to reabsorb water and ions from the urine
Exact source: MP:0004755
